Gene set: Oculocutaneous albinism
Species: Homo sapiens
Database: Harmonizome dataset DISEASES Text-mining Gene-Disease Association Evidence Scores 2025
Description: An autosomal recessive disease characterized by abnormal pigmentation of the skin, hair and eyes. (Human Disease Ontology, DOID_0050632)
Set type: disease
Association: gene-disease associations from automated text-mining of biomedical literature
Measurement: association by text-mining

Genes (261):
OCA2, SLC45A2, TYR, SLC24A5, TYRP1, HPS3, HPS4, HPS6, LRMDA, HPS5, LYST, BLOC1S3, BLOC1S6, GPR143, AP3B1, DCT, MC1R, DTNBP1, RAB38, ASIP, SLC38A8, MYO5A, RAB27A, AP3D1, MITF,
BLOC1S5, RAB32, PMEL, MLPH, HERC2, SLC24A4, TPCN2, HPS1, FRMD7, KIF13A, BLOC1S1, BLOC1S2, MFSD12, SNAPIN, SLC45A1, BLOC1S4, PAX6, IRF4, KITLG, BHLHE22, STX11, GABRG3, VAMP7, ATP7A, GABRA5,
TSPAN10, ANKRD27, MKRN3, UNC13D, SLC24A1, HSPB3, ATP10A, SLC45A4, CD63, CNGB3, SLC35D3, EDN3, ACO2, RCC1L, POMC, MLANA, TUBGCP5, MYO7A, CNGA3, ATRN, VPS33A, TRPM1, UBE3A, LAMTOR2, LAMP1,
SOX10, STX19, LAMP2, PAX3, ABCA4, VPS11, NPAP1, BNC2, AP3S1, EDNRB, VPS33B, KIT, NBEAL2, MAGEL2, NIPA1, NIPA2, STXBP2, NDN, GABRB3, SYTL2, CANX, SFTPB, VIPAS39, CRYAA, EPG5,
SLC12A9, SLC24A2, KXD1, GNAT2, SNRPN, HMX1, GPNMB, RBSN, PAH, RAB11A, EXOC2, RPE65, CACNA1F, CDKN2A, CRYBG1, SP4, SPATA33, SYTL3, FRY, SYTL5, DEFB123, SLC6A17, NR2E3, PDE6C, PHF24,
FOXD3, SLC6A18, EDAR, AP3B2, BORCS6, AP3S2, RABIF, SP2, PRF1, HPD, AP1S1, GP1BB, SGSM2, SMAD9, RXFP3, TERF2IP, EEA1, RAB9A, VTI1B, RALY, GOLPH3, ABCA3, SLC25A5, CCDC13, RPGRIP1,
TFAP2A, KRTAP9-2, RHO, CFTR, DGKI, SFTPA1, GJB2, BEST1, SYTL1, PXDNL, PXDN, MYRIP, TERT, RABGGTA, NF1, TINF2, RPGR, DBNDD1, GJA8, EDEM2, CLCN7, SFTPA2, NPLOC4, FRMPD1, SFTPC,
BORCS8, G6PC3, VAC14, BORCS7, TMEM131L, CTSC, TWIST2, RAB5A, CCDC85C, SLC49A3, SLC10A5, CCZ1, VWF, TH, TMEM151A, SNAP23, GUCY2D, DNAH8, GNAQ, CCZ1B, AAGAB, SLC6A15, SHROOM2, RAB17, MYO5C,
DKC1, SLC35A4, RAB6A, TGFBRAP1, VAMP8, RLBP1, DIAPH1, ADAMTS20, NRAS, SLC35H1, ANKRD26, SLC35E1, ATP13A5, FAH, CIROZ, SLC35A5, PDE6B, ZC3H11B, TP53, SLC18A2, SLC35B3, KRTAP4-12, CYFIP1, SLC4A5, FERMT3,
SEC31B, STX7, EDEM1, SYTL4, GOLGA6L2, BHLHE23, STOX2, HBB, RESP18, MYH9, SLC24A3, HCN1, KRT71, PRPH2, VSX2, SLC35D2, ZIC2, GJB7, UNC13B, VPS39, TCIRG1, TGOLN2, SP8, BRAF, LSM6,
VPS18, SLC35B1, CLNK, PDE6A, CRX, SPIRE2, EPHB1, CALR, SLC7A14, SP6, CDK4
